# Ribosome

Organism: Mus musculus
Source: miEAA, KEGG mature

microRNAs (77):
- mmu-miR-10a-5p
- mmu-miR-10b-5p
- mmu-miR-1192
- mmu-miR-1195
- mmu-miR-1199-5p
- mmu-miR-128-3p
- mmu-miR-129-1-3p
- mmu-miR-129-2-3p
- mmu-miR-129-5p
- mmu-miR-139-5p
- mmu-miR-150-5p
- mmu-miR-1897-3p
- mmu-miR-1897-5p
- mmu-miR-1912-3p
- mmu-miR-1955-3p
- mmu-miR-1a-3p
- mmu-miR-1b-5p
- mmu-miR-24-3p
- mmu-miR-27a-3p
- mmu-miR-27b-3p
- mmu-miR-290a-5p
- mmu-miR-292a-5p
- mmu-miR-298-5p
- mmu-miR-29a-3p
- mmu-miR-29b-3p
- mmu-miR-29c-3p
- mmu-miR-3064-5p
- mmu-miR-3082-5p
- mmu-miR-3085-3p
- mmu-miR-3087-3p
- mmu-miR-3089-5p
- mmu-miR-3090-3p
- mmu-miR-3097-3p
- mmu-miR-3098-3p
- mmu-miR-3106-5p
- mmu-miR-3110-5p
- mmu-miR-3113-5p
- mmu-miR-329-3p
- mmu-miR-339-5p
- mmu-miR-342-3p
- mmu-miR-3470a
- mmu-miR-3470b
- mmu-miR-362-3p
- mmu-miR-375-3p
- mmu-miR-411-5p
- mmu-miR-425-5p
- mmu-miR-432
- mmu-miR-466b-3p
- mmu-miR-466c-3p
- mmu-miR-466g
- mmu-miR-466m-3p
- mmu-miR-466o-3p
- mmu-miR-466p-3p
- mmu-miR-470-5p
- mmu-miR-484
- mmu-miR-495-3p
- mmu-miR-509-5p
- mmu-miR-5113
- mmu-miR-5123
- mmu-miR-5125
- mmu-miR-5127
- mmu-miR-5135
- mmu-miR-544-5p
- mmu-miR-546
- mmu-miR-665-3p
- mmu-miR-683
- mmu-miR-694
- mmu-miR-706
- mmu-miR-709
- mmu-miR-717
- mmu-miR-742-3p
- mmu-miR-759
- mmu-miR-804
- mmu-miR-876-5p
- mmu-miR-877-5p
- mmu-miR-881-3p
- mmu-miR-883a-5p
